Organism: Homo sapiens
Source: Harmonizome dataset Pathway Commons Protein-Protein Interactions
Set type: interacting protein
Association: protein-protein associations from low-throughput or high-throughput protein-protein interaction data
Measurement: association by data aggregation

Genes (165):
AARD, ALYREF, APOBEC3C, AZU1, BANF1, CDK1, CDK2, CGGBP1, CIRBP, CMSS1, CNBP, CRCP, CTSG, DDX18, DDX21, DDX54, DNAJC9, DR1, DRAP1, ELF1, ERI1, EWSR1, EXOSC1, EXOSC10, EXOSC2,
EXOSC4, EXOSC5, EXOSC6, EXOSC8, EXOSC9, FBL, FOXK1, FTSJ3, FUS, FYTTD1, G3BP1, G3BP2, GFAP, GPATCH4, GTF2I, H1-10, H1-2, H1-3, H1-5, H2BC1, H4C6, HEMGN, HMGA1, HMGB1, HMGB2,
HMGB3, HNRNPA0, HNRNPA1, HNRNPA2B1, HNRNPA3, HNRNPAB, HNRNPC, HNRNPD, HNRNPDL, HNRNPM, HNRNPR, HNRNPU, HOXB2, HP1BP3, HSPA1B, HSPA8, IGF2BP3, LIG3, LYZ, MCM3, MGME1, MPG, MSH2, MSH3, MTREX,
NPM1, NSD3, NUCLEOLIN, PARP1, PNKP, POLG, POLR1C, POLR2E, POLR3A, POLR3B, POLR3C, POLR3D, POLR3F, POLRMT, POU2F1, PRKDC, PRMT6, PRMT7, PSIP1, RALY, RB1, RBL2, RBM14, RBM28, RBM3,
RBMS1, RBMX, RECQL, REPIN1, RFC1, RFC2, RFC3, RFC4, RFC5, RNASE3, RPA1, RPA2, RPA3, RPL22, RPL24, RPL31, RPL4, RPS10, RPS11, RPS15A, RPS23, RPS24, RPS25, RPS26, RPS3,
RPS4X, RPS6, RPS7, RPS8, RPUSD3, RSL1D1, SATB1, SET, SMARCAL1, SNRPA1, SNRPB2, SNRPD2, SNRPD3, SP100, SPI1, SRP14, SRP9, SRSF2, SRSF3, SRSF5, SSB, SSBP1, SUB1, TCEANC2, TFAM,
TIMM13, TOP1, TP53, U2AF2, UBA1, UBA52, UBTF, UHRF1, USP10, XRCC1, XRCC5, XRCC6, YBX1, ZNF20, ZNF25

Gene list: MNDA
myeloid cell nuclear differentiation antigen. The myeloid cell nuclear differentiation antigen (MNDA) is detected only in nuclei of cells of the granulocyte-monocyte lineage. A 200-amino acid region of human MNDA is strikingly similar to a region in the proteins encoded by a family of interferon-inducible mouse genes, designated Ifi-201, Ifi-202, and Ifi-203, that are not regulated in a cell- or tissue-specific fashion. The 1.8-kb MNDA mRNA, which contains an interferon-stimulated response element in the 5-prime untranslated region, was significantly upregulated in human monocytes exposed to interferon alpha. MNDA is located within 2,200 kb of FCER1A, APCS, CRP, and SPTA1. In its pattern of expression and/or regulation, MNDA resembles IFI16, suggesting that these genes participate in blood cell-specific responses to interferons. [provided by RefSeq, Jul 2008] (NCBI Entrez Gene Database, 4332)
Link: http://www.ncbi.nlm.nih.gov/gene/4332
